Organism: Homo sapiens
Source: Gene Ontology annotations
Aspect: biological process
Evidence codes: IBA biological aspect of ancestor; IC inferred by curator; IDA direct assay; IEA electronic annotation; IEP expression pattern; IMP mutant phenotype; ISS sequence or structural similarity; NAS non-traceable author statement

Genes annotated directly (11):
- AZU1 (azurocidin 1): involved in, IEP PMID:12465046
- CDK5R1 (cyclin dependent kinase 5 regulatory subunit 1): involved in, IDA (occurs in microglial cell) PMID:29020624
- CIITA (class II major histocompatibility complex transactivator): involved in, IDA (part of type II interferon-mediated signaling pathway) PMID:19041327; IC PMID:9171108; IBA
- IFNG (interferon gamma): involved in, ISS (occurs in microglial cell)
- IL4 (interleukin 4): involved in, ISS
- JAK2 (Janus kinase 2): involved in, ISS (occurs in microglial cell); IEA
- RFX5 (regulatory factor X5): involved in, NAS PMID:10938133; IDA PMID:19041327
- RFXANK (regulatory factor X associated ankyrin containing protein): involved in, NAS PMID:10938133
- RFXAP (regulatory factor X associated protein): involved in, NAS PMID:10938133
- SIRT1 (sirtuin 1): involved in, IDA PMID:21890893
- XBP1 (X-box binding protein 1): involved in, IMP PMID:1903538

Complexes and other annotated entities (2):
- RFX gene regulatory complex: involved in, NAS PMID:10938133
- Amyloid-beta protein 42 oligomeric complex: involved in, IDA (occurs in microglial cell; part of microglial cell activation) PMID:28912710

GO term: positive regulation of MHC class II biosynthetic process
Any process that activates or increases the frequency, rate or extent of the chemical reactions and pathways resulting in the formation of MHC class II.
Identifier: GO:0045348
Synonyms: positive regulation of major histocompatibility complex class II biosynthesis; positive regulation of major histocompatibility complex class II biosynthetic process; positive regulation of MHC class II anabolism; positive regulation of MHC class II biosynthesis; positive regulation of MHC class II formation; positive regulation of MHC class II synthesis
Parent terms: is a positive regulation of macromolecule biosynthetic process; is a regulation of MHC class II biosynthetic process
Regulates: positively regulates MHC class II biosynthetic process
